# GO0072520 seminiferous tubule development

Organism: Rattus norvegicus
Source: miEAA, miRWalk GO mature

microRNAs (1):
- rno-miR-1-3p
